Organism: Homo sapiens
Source: ChEA3 tissue library, all tissues
Content: genes co-expressed with the factor in samples of this tissue

Co-expressed genes (300):
TMEM88, DOK4, HAND2, DBH, IGF2, SLC6A2, NID2, LRRN4, MDK, PHOX2A, MAB21L2, FAM222A, KIF26A, HAS2, BMPER, BMP4, GATA6, PKP2, MYRF, RET, PITX2, ZNF696, FIGNL2, RGS5, UNC5C,
BAMBI, GATA5, UNC5B, TLX2, PRR9, CYB5D1, ARHGAP36, PABPC4L, GATA4, COL18A1, MSX2, NHERF1, FABP5, IGDCC3, GABRP, AMOT, TMEM98, RP11-134F2.8, NKX2-5, ZBTB3, TPM1, GATA2, GAL, NYNRIN, ADRA2C,
PHOX2B, ADAMTS9, QPRT, LL0XNC01-221F2.2, KIF26B, ATP7B, SMAD6, WNT11, CHRNA3, MYOCD, SIPA1L2, STRA6, CYB561, CRB2, HTR1E, MPZL1, PKDCC, MYBPC3, FSCN1, SLC27A6, FAM163A, CTSV, MMP15, RHOBTB3, FREM1,
NME4, HMX1, TNNT2, PSKH2, HOXD13, ART5, RP11-415I12.2, PLXNA2, PRDM6, SLC18A3, STAC, PTH1R, NT5DC2, RSPO4, VTCN1, PLS3, SAMD11, NPAS1, COL3A1, MTUS2, LRRC32, FREM2, ADCY10, PWP2, RPL23,
PLEKHA6, TLN2, SPSB4, COL6A5, AFAP1L2, PROK1, NLRP8, APLNR, RP11-101O6.2, FAM89A, ZNF503, SLC25A13, MDFI, HOXB6, TSPAN18, SPINDOC, CGNL1, TBX20, SMO, MYH10, TWIST1, TCEAL9, ARID3A, SLIT3, EML5,
ROR2, SHD, TEAD2, PRRT4, NME2, RHOU, PLSCR5, MYL4, PRTG, SH3RF2, COLEC12, RP11-6J24.3, LGR5, AMOTL1, RPS8, SLC16A1, LYPD6, FBN3, LGR4, LBH, ISYNA1, ENO1P4, ANXA3, RYR2, SLC39A2,
RPS7P5, LSMEM2, CER1, FRAS1, PRICKLE1, SLC25A3, NXN, TENM4, FGFR2, ACTN2, DSG2, NTS, TBX2, FBXL19, SPTBN2, MTA1, LIFR, CLCN5, ADAMTS19, MYL2, NLRP7, IGSF3, IGF2BP1, TIMM13, CENPW,
PODXL, ZNF703, PDZRN3, LRRN2, THAP7, KLRG2, MYL7, BMP2, SMTNL2, CILP2, MAZ, LUM, RP11-483K5.2, LAPTM4B, ARID3B, ALPK2, MRPL12, PROKR1, BNC1, LHX1, LIN28B, H2AX, LRRTM1, RHOXF1P1, ANKS1A,
CNOT3, DSC2, ADAMTS7, HIC2, XAGE2, NPM1P52, TBX3, ADAMTS18, NPIPB15, ESPL1, ADGRA2, MARCHF11, MIXL1, TFAM, PRSS35, NPM1, CDT1, PCDH7, RDX, PTBP1, NAALAD2, HAPLN1, ADGRL2, KANK4, NAV2,
CENPE, TEAD3, HSPB7, CDH3, CDK16, FRZB, MACROH2A2, COL4A5, TMOD1, RAC3, UBFD1, RBPMS, CYP26A1, HOXB2, POPDC2, EEF2, KHSRP, SERPINH1, CLPP, PTK7, RP11-520P18.1, HOXA13, TRIM28, COL5A1, FOXC1,
RBPMS2, MAGOH, DBN1, CTB-50L17.10, DEPDC1, SESN3, MRPL15, GPRC5C, CCT8, SSC4D, HOXD11, ZFPM1, WNT6, ETV2, CHERP, EIF1AX, NTMT1, MXD3, GADD45GIP1, CTU1, PLEKHA8, AC009336.19, PLD2, COX7A1, NR2F6,
VPS72, GATD3, AC013470.6, WDR77, SCN5A, ISOC1, SYTL5, ZNF768, POLR2E, HNRNPA2B1, WNT3, MYL3, ILF3, GRP, UBTD1, TLE3, SMYD1, HOXA11, PAGR1, HOXD9, PDHA1, PDCD5, MID1, HCFC1, MBD3

Transcription factor: HAND1 (heart and neural crest derivatives expressed 1)
